GO term: RNA folding chaperone
Species: Rattus norvegicus
Database: Gene Ontology annotations
Description: Binding to an RNA or an RNA-containing complex to assist the folding process.
Identifier: GO:0140691
Parent terms: is a molecular_function
Aspect: molecular function
Evidence codes: IBA biological aspect of ancestor; IEA electronic annotation; ISO sequence orthology

Genes annotated directly (7):
- Noa1 (nitric oxide associated 1): enables, IBA; IEA; ISO
- Wrap53 (WD repeat containing, antisense to TP53): enables, IEA; ISO
- Alyref (Aly/REF export factor): enables, ISO
- Mcat (malonyl-CoA-acyl carrier protein transacylase): enables, IEA; ISO
- Mterf4 (mitochondrial transcription termination factor 4): enables, IEA; ISO
- Eral1 (Era-like 12S mitochondrial rRNA chaperone 1): enables, ISO
- Imp4 (IMP U3 small nucleolar ribonucleoprotein 4): enables, IBA
